ICD10:M45
Homo sapiens, DISEASES (Jensen lab), knowledge channel; confidence from 1 to 5

Genes annotated directly (2):
- SAA1 (serum amyloid A1): confidence 3, AmyCo
- SAA2 (serum amyloid A2): confidence 3, AmyCo

Genes annotated directly: confidence 5, MedlinePlus (15):
- CARD9 (caspase recruitment domain family member 9)
- ERAP1 (endoplasmic reticulum aminopeptidase 1)
- ERAP2 (endoplasmic reticulum aminopeptidase 2)
- HLA-B (major histocompatibility complex, class I, B)
- IL12B (interleukin 12B)
- IL17A (interleukin 17A)
- IL1A (interleukin 1 alpha)
- IL1R1 (interleukin 1 receptor type 1)
- IL1R2 (interleukin 1 receptor type 2)
- IL23R (interleukin 23 receptor)
- IL27 (interleukin 27)
- IL6R (interleukin 6 receptor)
- PTGER4 (prostaglandin E receptor 4)
- STAT3 (signal transducer and activator of transcription 3)
- TYK2 (tyrosine kinase 2)
